Apol7a
Mus musculus, miEAA, NPInter mature

microRNAs (5):
- mmu-miR-6901-5p
- mmu-miR-493-3p
- mmu-miR-708-5p
- mmu-miR-28a-5p
- mmu-miR-665-3p
